GO term: proton motive force-driven mitochondrial ATP synthesis
Species: Candida dubliniensis CD36
Database: Gene Ontology annotations
Description: The chemical reactions and pathways resulting in the formation of ATP driven by transport of protons across a mitochondrial membrane to generate an electrochemical gradient (proton-motive force).
Identifier: GO:0042776
Parent terms: is a proton motive force-driven ATP synthesis; part of oxidative phosphorylation
Aspect: biological process
Evidence codes: IEA electronic annotation

Genes annotated directly (1):
- ATP2 (F1F0 ATP synthase subunit beta): acts upstream of or within, IEA
